stat1
Homo sapiens, Harmonizome dataset Phosphosite Textmining Biological Term Annotations

signal transducer and activator of transcription 1, 91kDa. The protein encoded by this gene is a member of the STAT protein family. In response to cytokines and growth factors, STAT family members are phosphorylated by the receptor associated kinases, and then form homo- or heterodimers that translocate to the cell nucleus where they act as transcription activators. This protein can be activated by various ligands including interferon-alpha, interferon-gamma, EGF, PDGF and IL6. This protein mediates the expression of a variety of genes, which is thought to be important for cell viability in response to different cell stimuli and pathogens. Two alternatively spliced transcript variants encoding distinct isoforms have been described. [provided by RefSeq, Jul 2008] (NCBI Entrez Gene Database, 6772)

Set type: biological term
Association: protein-biological term associations by occurrence of biological term in abstracts of publications describing phosphosite on protein
Measurement: association by text-mining

Genes (66):
AKT1, ATF2, BANP, CREB1, CSF1R, CSF2RB, DDR1, EGFR, EIF4E, EIF4EBP1, ELK1, EPOR, ERBB2, ERBB4, ETV6, FGFR3, GHR, H2AX, IFNAR1, IFNAR2, IFNGR1, IL21R, IL2RB, IL6ST, IL9R,
IRF3, IRF8, JAK1, JAK2, JUN, LEPR, MAP2K1, MAP2K2, MAP2K3, MAP2K6, MAPK1, MAPK14, MAPK3, MAPK8, MTOR, MYC, NFKBIA, OSMR, PDLIM2, PIAS1, POLR2A, PRKCD, PRKCE, PRKRA, RACK1,
RB1, RELA, RPS6, RPS6KA1, RPS6KA5, RPS6KB1, SHC1, SRC, STAT1, STAT2, STAT3, STAT4, STAT5A, STAT5B, STAT6, TYK2
